Organism: Homo sapiens
Source: Comparative Toxicogenomics Database

Marker or mechanism genes (6):
- BRAF (B-Raf proto-oncogene, serine/threonine kinase): PMID 16439621, 17703371
- HRAS (HRas proto-oncogene, GTPase): PMID 17703371
- KRAS (KRas proto-oncogene, GTPase): PMID 17703371
- MAP2K1 (mitogen-activated protein kinase kinase 1): PMID 16439621, 17703371
- MAP2K2 (mitogen-activated protein kinase kinase 2): PMID 16439621, 17703371
- PTPN11 (protein tyrosine phosphatase non-receptor type 11): PMID 17703371

Disease: Cardiofaciocutaneous syndrome
Identifier: MESH:C535579
